Organism: Candidozyma auris
Source: Gene Ontology annotations
Aspect: molecular function
Evidence codes: IEA electronic annotation

Genes annotated directly (1):
- B9J08_002901: enables, IEA

GO term: chloride:monoatomic cation symporter activity
Enables the transfer of a solute or solutes from one side of a membrane to the other according to the reaction: cation(out) + Cl-(out) = cation(in) + Cl-(in).
Identifier: GO:0015377
Parent terms: is a chloride transmembrane transporter activity; is a monoatomic anion:monoatomic cation symporter activity
